Late infantile CLN6 disease
Homo sapiens, Orphanet rare diseases and associated genes

Identifier: ORPHA:700467
Parent terms: is a CLN6 disease

Associated genes (1):
- CLN6 (CLN6 transmembrane ER protein): disease-causing germline mutation(s), PMID:32412666 PMID:34733232 PMID:34684815
